Gene list: Gait, Shuffling
Species: Homo sapiens
Database: Harmonizome dataset DisGeNET Gene-Phenotype Associations
Link: https://www.disgenet.org/browser/0/1/0/C0231688
Set type: phenotype
Association: gene-phenotype associations curated from genetic association studies
Measurement: genetic association by data aggregation from genome-wide association and other genetic association studies

Genes (28):
- SYNJ1 (synaptojanin 1)
- TAF1 (TATA-box binding protein associated factor 1)
- L1CAM (L1 cell adhesion molecule)
- SLC18A2 (solute carrier family 18 member A2)
- MSL3 (MSL complex subunit 3)
- TTC19 (tetratricopeptide repeat domain 19)
- MECP2 (methyl-CpG binding protein 2)
- DNAJC6 (DnaJ heat shock protein family (Hsp40) member C6)
- GIGYF2 (GRB10 interacting GYF protein 2)
- VPS35 (VPS35 retromer complex component)
- SGCD (sarcoglycan delta)
- TIMM8A (translocase of inner mitochondrial membrane 8A)
- NAA10 (N-alpha-acetyltransferase 10, NatA catalytic subunit)
- RAB39B (RAB39B, member RAS oncogene family)
- SOD1 (superoxide dismutase 1)
- POLG (DNA polymerase gamma, catalytic subunit)
- DYNC1H1 (dynein cytoplasmic 1 heavy chain 1)
- ASXL3 (ASXL transcriptional regulator 3)
- LRRK2 (leucine rich repeat kinase 2)
- KDM5C (lysine demethylase 5C)
- CSF1R (colony stimulating factor 1 receptor)
- SNCA (synuclein alpha)
- EIF4G1 (eukaryotic translation initiation factor 4 gamma 1)
- TK2 (thymidine kinase 2)
- GBA1 (glucosylceramidase beta 1)
- FBXO7 (F-box protein 7)
- DNAJC13 (DnaJ heat shock protein family (Hsp40) member C13)
- C19orf12 (chromosome 19 open reading frame 12)
